dihydrobiopterin metabolic process (GO:0051066)
Homo sapiens, miEAA, GO Annotations indirect mature

microRNAs (63):
- hsa-miR-655-5p
- hsa-miR-7106-5p
- hsa-miR-490-3p
- hsa-miR-34a-5p
- hsa-miR-6884-5p
- hsa-miR-101-3p
- hsa-miR-7851-3p
- hsa-miR-4458
- hsa-miR-4663
- hsa-miR-4451
- hsa-miR-4649-3p
- hsa-miR-3689a-3p
- hsa-miR-6799-5p
- hsa-miR-648
- hsa-miR-6808-5p
- hsa-miR-6831-5p
- hsa-miR-4514
- hsa-let-7g-5p
- hsa-miR-6511a-5p
- hsa-miR-940
- hsa-miR-1273h-5p
- hsa-miR-1910-3p
- hsa-miR-30b-3p
- hsa-let-7i-5p
- hsa-miR-3927-3p
- hsa-miR-3192-5p
- hsa-miR-4722-5p
- hsa-miR-6883-5p
- hsa-let-7b-5p
- hsa-miR-4768-3p
- hsa-miR-4692
- hsa-miR-4500
- hsa-let-7f-5p
- hsa-miR-298
- hsa-miR-26b-5p
- hsa-miR-6771-5p
- hsa-let-7d-5p
- hsa-miR-6779-5p
- hsa-miR-3689b-3p
- hsa-miR-4673
- hsa-miR-6893-5p
- hsa-miR-6746-5p
- hsa-miR-7160-5p
- hsa-miR-4645-5p
- hsa-miR-1911-3p
- hsa-miR-582-5p
- hsa-miR-3689c
- hsa-miR-485-5p
- hsa-miR-4478
- hsa-miR-6785-5p
- hsa-miR-4302
- hsa-miR-665
- hsa-miR-149-3p
- hsa-miR-8077
- hsa-miR-1827
- hsa-let-7e-5p
- hsa-let-7a-5p
- hsa-let-7c-5p
- hsa-miR-4717-3p
- hsa-miR-98-5p
- hsa-miR-4728-5p
- hsa-miR-3929
- hsa-miR-6780a-5p
